zeaxanthin biosynthetic process
Gallus gallus, Gene Ontology annotations

The chemical reactions and pathways resulting in the formation of zeaxanthin.

Identifier: GO:1901827
Synonyms: zeaxanthin anabolism; zeaxanthin biosynthesis; zeaxanthin formation; zeaxanthin synthesis
Parent terms: is a xanthophyll biosynthetic process
Aspect: biological process
Evidence codes: IBA biological aspect of ancestor; IDA direct assay; IEA electronic annotation

Genes annotated directly (1):
- RPE65 (RPE65, retinoid isomerohydrolase): involved in, IDA PMID:28874556; IBA; IEA
